# increased duration of mitotic spindle disassembly

Organism: Schizosaccharomyces pombe
Source: PomBase single-locus phenotype annotations

A cellular process phenotype observed in the vegetative growth phase of the life cycle in which mitotic spindle disassembly lasts for a longer time than normal.

Genes whose perturbation gives this phenotype (1):
- imp1 (importin alpha family nuclear import signal receptor adaptor Imp1): imp1delta (deletion, microscopy) PMID:25963819

Identifier: FYPO:0004881
Synonyms: increased duration of mitotic spindle disassembly during vegetative growth; increased duration of spindle disassembly during mitotic cell cycle; prolonged mitotic spindle disassembly
Parent terms: is a abnormal mitotic spindle disassembly
